microRNA set: asymmetric synapse
Species: Mus musculus
Database: miEAA, miRPathDB GO Cellular component mature

microRNAs (2):
mmu-miR-3964 mmu-miR-142a-5p
